JAG2 (Homo sapiens): relations recorded in curated interaction databases

JAG2 interacts with ADAM30 (BioGRID) [PMID 33961781]; ADAM32 (IntAct/BioGRID) [PMID 28514442, 33961781]; ALPP (BioGRID) [PMID 33961781]; ASIC4 (BioGRID) [PMID 33961781]; ATN1 (IntAct/BioGRID/HPRD) [PMID 16713569]; ATP1B4 (IntAct/BioGRID) [PMID 26186194, 28514442]; ATXN7 (IntAct/BioGRID) [PMID 21078624]; B3GAT1 (BioGRID) [PMID 34079125]; BCAN (BioGRID) [PMID 33961781]; BRICD5 (BioGRID) [PMID 33961781]; BTNL2 (BioGRID) [PMID 33961781]; C11orf52 (BioGRID) [PMID 34079125]; CACNA1A (IntAct/BioGRID) [PMID 21078624]; CANX (BioGRID) [PMID 35271311]; CAV1 (BioGRID) [PMID 34079125]; CDHR4 (BioGRID) [PMID 33961781]; CKAP4 (BioGRID) [PMID 34079125]; CLEC12B (BioGRID) [PMID 33961781]; CLEC2B (BioGRID) [PMID 33961781]; CMA1 (BioGRID) [PMID 33961781]; CNTNAP3 (BioGRID) [PMID 33961781]; CTLA4 (BioGRID) [PMID 33961781]; CUL3 (BioGRID) [PMID 35563538]; DEFB136 (BioGRID) [PMID 33961781]; ECEL1 (BioGRID) [PMID 33961781].
JAG2 interacts with EDN3 (BioGRID) [PMID 33961781]; EFNA2 (BioGRID) [PMID 33961781]; ELOVL5 (BioGRID) [PMID 34079125]; EMD (BioGRID) [PMID 34079125]; FBXO2 (BioGRID) [PMID 33961781]; FIBIN (BioGRID) [PMID 33961781]; GAA (BioGRID) [PMID 33961781]; GFI1B (IntAct/BioGRID/HPRD) [PMID 16713569]; GJD3 (BioGRID) [PMID 34079125]; HLA-G (BioGRID) [PMID 33961781]; HNRNPL (BioGRID) [PMID 28611215]; HOXA1 (IntAct/BioGRID) [PMID 21653829]; HSD17B11 (BioGRID) [PMID 34079125]; IGFL3 (BioGRID) [PMID 33961781]; IL12RB1 (BioGRID) [PMID 33961781]; ITGAD (BioGRID) [PMID 33961781]; KLK15 (BioGRID) [PMID 33961781]; KLK2 (BioGRID) [PMID 33961781]; KLRC1 (BioGRID) [PMID 33961781]; KRAS (BioGRID) [PMID 34079125]; LGALS1 (BioGRID) [PMID 33961781]; LILRA5 (BioGRID) [PMID 33961781]; LIPG (BioGRID) [PMID 33961781]; LMBR1L (BioGRID) [PMID 31073040]; LRRC59 (BioGRID) [PMID 34079125].
JAG2 interacts with LY86 (BioGRID) [PMID 33961781]; LYPD1 (BioGRID) [PMID 33961781]; LYPD4 (BioGRID) [PMID 33961781]; LYZL1 (BioGRID) [PMID 33961781]; MBD1 (IntAct/BioGRID) [PMID 21653829]; MFAP5 (BioGRID) [PMID 33961781]; MIB2 (BioGRID) [PMID 15920166]; MSTN (BioGRID) [PMID 33961781]; NOTCH1 (BioGRID/HPRD) [PMID 11006133]; NOTCH2 (BioGRID/HPRD) [PMID 10958687, 18458347]; NOTCH3 (BioGRID/HPRD) [PMID 10383933, 11006133, 17081781]; NTN5 (BioGRID) [PMID 33961781]; OCLN (BioGRID) [PMID 34079125]; OIT3 (BioGRID) [PMID 33961781]; OTULINL (BioGRID) [PMID 31056421]; P2RX2 (BioGRID) [PMID 33961781]; PATE1 (BioGRID) [PMID 33961781]; PCDHB3 (BioGRID) [PMID 33961781]; PLPPR1 (IntAct/BioGRID) [PMID 26186194, 28514442, 33961781]; PLPPR2 (BioGRID) [PMID 33961781]; PRG2 (BioGRID) [PMID 33961781]; RAB35 (BioGRID) [PMID 34079125]; RAB5A (BioGRID) [PMID 34079125]; RAB5C (BioGRID) [PMID 34079125]; RHOB (BioGRID) [PMID 34079125].
JAG2 interacts with RHOD (BioGRID) [PMID 31871319]; RPN1 (BioGRID) [PMID 34079125]; RPN2 (BioGRID) [PMID 34079125]; SDF2L1 (BioGRID) [PMID 33961781]; SEC61B (BioGRID) [PMID 34079125]; SEC62 (BioGRID) [PMID 34079125]; SHANK3 (IntAct/BioGRID) [PMID 21653829]; SIRPD (BioGRID) [PMID 33961781]; SSR1 (BioGRID) [PMID 34079125]; ST14 (BioGRID) [PMID 33961781]; STS (IntAct/BioGRID) [PMID 28514442, 33961781]; STX4 (BioGRID) [PMID 34079125]; STX7 (BioGRID) [PMID 34079125]; TCTN2 (IntAct/BioGRID) [PMID 28514442, 33961781]; TGOLN2 (BioGRID) [PMID 35696571]; TMEM106A (BioGRID) [PMID 33961781]; TMEM17 (IntAct/BioGRID) [PMID 26638075]; TMEM216 (IntAct/BioGRID) [PMID 26638075]; TMEM30B (IntAct/BioGRID) [PMID 28514442, 33961781]; TMEM87A (BioGRID) [PMID 33961781]; TMPRSS11B (BioGRID) [PMID 34709727]; TMPRSS4 (BioGRID) [PMID 34709727]; TMT1A (BioGRID) [PMID 34079125]; TOP3B (BioGRID) [PMID 35748872]; TRIM25 (BioGRID) [PMID 29117863].
JAG2 interacts with TSHR (BioGRID) [PMID 33961781]; UST (IntAct/BioGRID) [PMID 28514442]; VASN (IntAct/BioGRID) [PMID 28514442, 33961781]; WNT3A (BioGRID) [PMID 33961781]; ZFPL1 (BioGRID) [PMID 34079125]; ZNF74 (BioGRID) [PMID 33961781].